GOBP_PROTEIN_LOCALIZATION_TO_CHROMOSOME_TELOMERIC_REGION
Homo sapiens, MSigDB 2026.2.Hs, GO biological process

protein localization to chromosome, telomeric region

Exact source: GO:0070198

Members (15):
ACD, ATR, ATRX, GNL3, GNL3L, MACROH2A1, PINX1, PML, TERF2, TERF2IP, TINF2, TNKS, TNKS2, TPP1, XRCC5
